oxidoreductase activity, acting on the CH-OH group of donors, NAD or NADP as acceptor
Bos taurus, Gene Ontology annotations

Catalysis of an oxidation-reduction (redox) reaction in which a CH-OH group acts as a hydrogen or electron donor and reduces NAD+ or NADP.

Identifier: GO:0016616
Parent terms: is a oxidoreductase activity, acting on CH-OH group of donors
Child terms with annotated genes: acylglycerone-phosphate reductase (NADP+) activity (1); (3S)-3-hydroxyacyl-CoA dehydrogenase (NAD+) activity (6); 3-hydroxybutyrate dehydrogenase activity (2); IMP dehydrogenase activity (2); UDP-glucose 6-dehydrogenase activity (1); 3-oxoacyl-[acyl-carrier-protein] reductase (NADPH) activity (2); glucose-6-phosphate dehydrogenase activity (2); hydroxymethylglutaryl-CoA reductase (NADPH) activity (1); isocitrate dehydrogenase [NAD(P)+] activity (4); malate dehydrogenase (decarboxylating) (NAD+) activity (1); malate dehydrogenase (decarboxylating) (NADP+) activity (2); phosphogluconate dehydrogenase (decarboxylating) activity (1); phosphoglycerate dehydrogenase activity (1); sepiapterin reductase (NADP+) activity (1); 3-hydroxyisobutyrate dehydrogenase activity (1); L-threonine 3-dehydrogenase activity (1); 15-hydroxyprostaglandin dehydrogenase (NAD+) activity (1); 4-oxoproline reductase activity (1); hydroxypyruvate reductase [NAD(P)H] activity (2); acetoacetyl-CoA reductase activity (1); alcohol dehydrogenase [NAD(P)+] activity (41); L-malate dehydrogenase (NAD+) activity (4); steroid dehydrogenase activity, acting on the CH-OH group of donors, NAD or NADP as acceptor (26); prostaglandin H2 endoperoxidase reductase activity (3); prostaglandin D2 11-ketoreductase activity (1); 13-lipoxin reductase activity (1); D-xylulose reductase activity (1); 3-hydroxy-2-methylbutyryl-CoA dehydrogenase activity (1); cholest-5-ene-3-beta,7-alpha-diol 3-beta-dehydrogenase activity (1); prostaglandin F synthase activity (2); 15-hydroxyprostaglandin-D dehydrogenase (NADP+) activity (3); 15-hydroxyprostaglandin dehydrogenase (NADP+) activity (3); 15-hydroxyicosatetraenoate dehydrogenase activity (1); 3-dehydrosphinganine reductase activity (1); allyl-alcohol dehydrogenase activity (2); aryl-alcohol dehydrogenase (NADP+) activity (2); chlordecone reductase activity (1); D-threo-aldose 1-dehydrogenase activity (1); D-xylose 1-dehydrogenase (NADP+) activity (1); galactose 1-dehydrogenase (NADP+) activity (1); glucose 1-dehydrogenase [NAD(P)+] activity (2); L-glucuronate reductase activity (2); glucuronolactone reductase activity (1); glycerol-3-phosphate dehydrogenase [NAD(P)+] activity (1); glycerol dehydrogenase (NADP+) activity (2); L-xylulose reductase (NADPH) activity (2); L-gulonate 3-dehydrogenase activity (1); prostaglandin E2 9-reductase activity (3); ribose 1-dehydrogenase (NADP+) activity (1); 1,5-anhydro-D-fructose reductase activity (1); GDP-L-fucose synthase activity (1); S-(hydroxymethyl)glutathione dehydrogenase [NAD(P)+] activity (2); S-nitrosoglutathione reductase (NADH) activity (2); L-2-hydroxycarboxylate dehydrogenase (NAD+) activity (6); glyoxylate reductase activity (2); (3R)-3-hydroxyacyl-CoA dehydrogenase (NAD+) activity (2); (R)-2-hydroxyglutarate (NAD+) dehydrogenase activity (1); (2R)-2-hydroxyacid dehydrogenase (NAD+) activity (1); very-long-chain 3-oxoacyl-CoA reductase activity (1); S-nitrosoglutathione reductase (NADPH) activity (2)
Aspect: molecular function
Evidence codes: IBA biological aspect of ancestor; IEA electronic annotation; ISS sequence or structural similarity

Genes annotated directly (5):
- CBR4 (carbonyl reductase 4): enables, IBA; IEA
- DHRS7C (dehydrogenase/reductase 7C): enables, IBA; IEA
- PRXL2B (peroxiredoxin like 2B): enables, IEA; ISS; ISS PMID:18006499
- RDH10 (retinol dehydrogenase 10): enables, IBA
- SDR16C6 (short chain dehydrogenase/reductase family 16C member 6): enables, IBA

Genes annotated directly: enables, IEA (45):
- A0A3Q1LS03
- A0A3Q1LY19
- A0A3Q1M4R3
- AKR1B10 (aldo-keto reductase family 1 member B10)
- CBR1 (carbonyl reductase 1)
- CBR2 (carbonyl reductase 2)
- CBR3 (carbonyl reductase 3)
- CRYL1 (crystallin lambda 1)
- CTBP1 (C-terminal binding protein 1)
- CTBP2 (C-terminal binding protein 2)
- DHRS11 (dehydrogenase/reductase 11)
- DHRS7 (dehydrogenase/reductase 7)
- DHRS7B (dehydrogenase/reductase 7B)
- EHHADH (enoyl-CoA hydratase and 3-hydroxyacyl CoA dehydrogenase)
- GPD1 (glycerol-3-phosphate dehydrogenase 1)
- GRHPR (glyoxylate and hydroxypyruvate reductase)
- HADH (hydroxyacyl-CoA dehydrogenase)
- HADHA (hydroxyacyl-CoA dehydrogenase trifunctional multienzyme complex subunit alpha)
- HMGCR (3-hydroxy-3-methylglutaryl-CoA reductase)
- HSD17B10 (hydroxysteroid 17-beta dehydrogenase 10)
- HSD17B4 (hydroxysteroid 17-beta dehydrogenase 4)
- HSD3B7 (hydroxy-delta-5-steroid dehydrogenase, 3 beta- and steroid delta-isomerase 7)
- IDH1 (isocitrate dehydrogenase (NADP(+)) 1)
- IDH2 (isocitrate dehydrogenase (NADP(+)) 2)
- IDH3A (isocitrate dehydrogenase (NAD(+)) 3 catalytic subunit alpha)
- IDH3B (isocitrate dehydrogenase (NAD(+)) 3 non-catalytic subunit beta)
- IDH3G (isocitrate dehydrogenase (NAD(+)) 3 non-catalytic subunit gamma)
- LDHA (lactate dehydrogenase A)
- LDHAL6B (lactate dehydrogenase A like 6B)
- LDHB (lactate dehydrogenase B)
- LDHC (lactate dehydrogenase C)
- LOC515578 (uncharacterized LOC515578)
- MDH1 (malate dehydrogenase 1)
- MDH1B (malate dehydrogenase 1B)
- MDH2 (malate dehydrogenase 2)
- ME1 (malic enzyme 1)
- ME2 (malic enzyme 2)
- ME3 (malic enzyme 3)
- MGC127133 (20-beta-hydroxysteroid dehydrogenase-like)
- PHGDH (phosphoglycerate dehydrogenase)
- RDH8 (retinol dehydrogenase 8)
- SORD (sorbitol dehydrogenase)
- SPR (sepiapterin reductase)
- UEVLD (UEV and lactate/malate dehyrogenase domains)
- UGDH (UDP-glucose 6-dehydrogenase)

Genes annotated directly: enables, IEA; IBA (4):
HSD3B1 SDR42E1 NSDHL SDR42E2

Further genes annotated to more specific terms (58):
20ALPHA-HSD, A0A3Q1NIN1, ADH1C, ADH4, ADH5, ADH6, ADH7, ADHFE1, AKR1A1, AKR1B1, AKR1C3, AKR1C4, AKR1D1, AKR1E2, BDH1, BDH2, DCXR, DHDH, DHRS3, DHRS4, DHRS9, FASN, G6PD, GFUS, HIBADH,
HPGD, HSD11B1, HSD11B1L, HSD11B2, HSD17B1, HSD17B11, HSD17B12, HSD17B13, HSD17B14, HSD17B3, HSD17B6, HSD17B7, HSD17B8, IMPDH1, IMPDH2, KCNAB1, KCNAB2, KDSR, LOC132342107, LOC506594, LOC508455, PGD, PTGR1, RDH11, RDH12,
RDH13, RDH14, RDH16, RDH5, SDR16C5, SDR9C7, SPSB1, TDH
